DEXFENFLURAMINE
Homo sapiens, Probes & Drugs

Targets (19):
- HTR1A (5-hydroxytryptamine receptor 1A): cellular pActivity 5.59
- HTR1B (5-hydroxytryptamine receptor 1B): agonist; drug target
- HTR1D (5-hydroxytryptamine receptor 1D): agonist; drug target
- HTR1E (5-hydroxytryptamine receptor 1E): agonist; drug target
- HTR1F (5-hydroxytryptamine receptor 1F): agonist; drug target
- HTR2A (5-hydroxytryptamine receptor 2A): agonist; drug target
- HTR2B (5-hydroxytryptamine receptor 2B): agonist; drug target
- HTR2C (5-hydroxytryptamine receptor 2C): agonist; drug target
- HTR3A (5-hydroxytryptamine receptor 3A): agonist; drug target
- HTR3B (5-hydroxytryptamine receptor 3B): agonist; drug target
- HTR3C (5-hydroxytryptamine receptor 3C): agonist; drug target
- HTR3D (5-hydroxytryptamine receptor 3D): agonist; drug target
- HTR3E (5-hydroxytryptamine receptor 3E): agonist; drug target
- HTR4 (5-hydroxytryptamine receptor 4): agonist; drug target
- HTR5A (5-hydroxytryptamine receptor 5A): agonist; drug target
- HTR6 (5-hydroxytryptamine receptor 6): agonist; drug target
- HTR7 (5-hydroxytryptamine receptor 7): agonist; drug target
- SIGMAR1 (sigma receptor chaperone 1): cellular pActivity 6.48
- SLC6A4 (solute carrier family 6 member 4): inhibitor
